ZNF287 (zinc finger protein 287)
Homo sapiens, ChEA3 tissue library, retina

Content: genes co-expressed with the factor in samples of this tissue

Co-expressed genes (300):
TSPAN3, COX11, EID1, COQ7, ZNF880, APH1B, ZNF772, RP5-1028K7.3, RABEP1, KRABD2, PNMA8A, ZNF136, UBL3, SERINC1, ANKRD12, ZNF181, CIRBP, TMX4, ZFAND6, ZNF14, IFT46, DIS3L, TADA2A, BBS4, TTBK2,
MOSMO, CLCN4, LRRC37A16P, ANKRD46, PRPSAP2, RAB18, URI1, LRRC49, RNF170, MTNAP1, ZNF540, ZBTB14, MYNN, CLPX, AKTIP, DENND4A, ZNF271P, SYT9, ARPIN-AP3S2, SMIM10L2A, PPM1B, GPRASP2, WDR37, ZNF747, ZNF24,
ACOX1, PCMTD2, CCSAP, MAP2K4, FBXL5, UFSP2, NDFIP1, RAB39B, SCAPER, NAP1L3, YPEL2, MAP9, UQCRC2, MEGF9, BBS7, GPRASP1, ZNF844, SEC62, SEC24B, FEM1B, GET1, FAM149A, NAP1L2, TCP10L, MTMR7,
IFT70A, ABCG1, ATAD1, RP11-849F2.7, MOAP1, POLR2M, TTC3P1, WDR17, RORA, CNKSR2, NDUFA5, ACBD5, CHD9, KAT8, RBM11, CLCN3, ZNF763, PPM1E, KIF21A, ZDHHC2, CEP192, CADM2, ATOSA, ZNF582, DOK6,
CTC-359D24.3, PJA2, USH2A, ZNF671, TTLL1, SERF1B, ZNF597, RHOT1, KIFAP3, ZNF254, TRAPPC8, CPE, SLC23A2, CFAP47, ZNF615, AP3S2, GOLGA7, FAM8A1, TRPV1, BAG5, SV2B, UBE2Q2, WNK3, ACSL6, VPS37A,
TMEM237, TMED4, TLCD5, WI2-1896O14.1, SLC30A9, SAMD7, ZSCAN18, MAP2, HECTD1, PROM1, ANOS1, CALM1, ZNF91, NRIP1, RNF150, LAMTOR3, ATXN7L3B, UFL1, GPM6B, CRY2, AMZ2P1, ZFP1, PER3, NAPSB, ELOVL4,
ZNF432, EPB41L5, WDR20, ADAMTS3, USP16, FMN1, SHROOM2, KLHL15, PRKACB, RALGAPA1, AIPL1, MINAR1, UNC119, DGKE, RASGRF2, CEP112, CADM1, ATP6V1B2, ZNF577, BBS2, ZNF536, RASSF2, PNPLA8, TNRC6C, AP3M2,
IFT88, RP1, C18orf32, PLCXD2, CABP5, TERF2IP, ZNF780B, ZNF132, TAFA5, ZFP3, ARL13B, ABHD17B, SPOP, PHLPP2, RS1, MAGEE1, CACNB2, RP13-33H18.1, SERF1A, EGF, NGRN, PLEKHO2, KLHL8, LIN7A, MINDY2,
SSX2IP, NSF, HMGCLL1, RIMS2, TUB, PELI2, SETD3, AC074141.1, ZNF253, LHFPL3, WDR47, NR2E3, ZRANB1, AC004076.9, DNAJC18, UNC13B, USP51, ANO2, SLC9A6, CPLX4, MAPK4, KAT2B, NLK, ZNF606, RAX2,
NT5C2, IMPG2, GUCY2D, PRPH2, LNP1, PDE6B, SCAMP5, CDH12, COPS8, LRRC39, ATP5F1A, ZNF418, HOOK1, SLC4A10, CAMSAP1, EID2B, KRT222, PTPN13, GPR137B, CDC42EP4, ZNF737, GABRB3, ZNF709, FGD4, ZNF569,
EAPP, MAP7, SERINC4, ZNF534, DENND5B, STK39, SLC1A2, PEX11A, DOP1A, SYP, EML5, POLI, ADPRM, SYT1, DISC1, BIVM-ERCC5, TXNDC16, MXRA7, HERC3, TARS3, MICU3, TIGD4, ABCA4, FAM161A, HMG20A,
MTUS1, TMCC1, ZNF782, ATP8A2, GPR160, GUCA1B, NAP1L5, NETO1, GPRASP3, CRX, SERPINI1, EPCIP, SELENOK, TMEM220, DNAAF19, ERLEC1, PAIP2B, AKAP11, TRIM36, RLBP1, OXR1, FOXO3, AKAP10, QRICH2, HDHD2
